RAB35
Homo sapiens, miEAA, miRTarBase mature

microRNAs (4):
- hsa-miR-760
- hsa-miR-193b-3p
- hsa-miR-96-5p
- hsa-miR-30d-5p
